Organism: Bos taurus
Source: Gene Ontology annotations
Aspect: biological process
Evidence codes: IEA electronic annotation; ISS sequence or structural similarity

Genes annotated directly (1):
- SLC15A4 (solute carrier family 15 member 4): involved in, ISS; IEA

GO term: mast cell homeostasis
The process of regulating the proliferation and elimination of mast cells such that the total number of mast cells within a whole or part of an organism is stable over time in the absence of an outside stimulus.
Identifier: GO:0033023
Parent terms: is a leukocyte homeostasis; is a myeloid cell homeostasis
